# GOCC_MIDBODY

Organism: Homo sapiens
Source: MSigDB 2026.2.Hs, GO cellular component

midbody

Members (188):
ABRAXAS2, AGBL5, ALKBH4, ANKLE1, ANKRD45, ANKRD54, ANLN, ANXA11, ANXA2, ARF6, ARL2BP, ARL3, ARL8A, ARL8B, ASPM, ATXN10, AURKA, AURKB, AURKC, BIRC5, BIRC6, C6orf89, CAPG, CCDC124, CCDC146,
CCDC66, CCDC69, CDC42, CDCA8, CDK1, CDKL5, CENPE, CENPF, CEP126, CEP44, CEP55, CHMP1A, CHMP1B, CHMP2A, CHMP2B, CHMP3, CHMP4A, CHMP4B, CHMP4BP1, CHMP4C, CHMP5, CHMP6, CHMP7, CIAO2B, CLIC4,
CNTRL, CRMP1, CTDP1, CTNND1, CYLD, DAPK3, DCDC1, DCTN3, DDX11, DNM2, ECT2, EML3, EML4, ENTR1, ERH, EXOC1, EXOC2, EXOC3, EXOC4, EXOC5, EXOC6, EXOC7, FIRRM, FLCN, GDI1,
GEM, GNAI1, GNAI2, GNAI3, HEPACAM2, HNRNPU, HSP90B1, HSPA5, INCENP, IQGAP1, IST1, JTB, KATNA1, KATNB1, KEAP1, KIF13A, KIF14, KIF20A, KIF20B, KIF23, KIF4A, KLHDC8B, KLHL9, LATS1, LUZP1,
LZTS2, MAK, MAP10, MAP7D1, MAP7D2, MAPRE3, MARK4, MICAL1, MICAL3, MITD1, MPLKIP, MTCL1, MTCL2, MYH10, NAT10, NEK2, NOAZFP, NUDC, NUP62, OR2A4, OSGIN1, OSGIN2, PDCD6IP, PDXP, PIK3C3,
PIN1, PITPNM1, PKN1, PKN2, PKP4, PLK1, PPP1CC, PRC1, PSRC1, PTCH1, RAB11FIP3, RAB11FIP4, RAB8A, RACGAP1, RACK1, RALA, RALB, RAN, RAP2A, RASGEF1B, RCC2, RDX, RHOA, RNF8, SAFB,
SCCPDH, SEPTIN1, SEPTIN12, SEPTIN2, SEPTIN6, SEPTIN7, SH3GLB1, SHCBP1, SIRT2, SLC2A1, SPAG5, SPART, SPAST, SSH1, SSNA1, SVIL, TACC1, TBCK, TEX14, TOPORS, TRAPPC14, TRIOBP, TSG101, TTC19, TTC23L,
TTC28, TTLL12, TXNDC9, URB2, USP50, USP8, UVRAG, VPS37B, VPS4A, VPS4B, YPEL5, ZFYVE19, ZFYVE26

Exact source: GO:0030496
